GO term: negative regulation of peptide secretion
Species: Macaca mulatta
Database: Gene Ontology annotations
Description: Any process that stops, prevents, or reduces the frequency, rate, or extent of peptide secretion.
Identifier: GO:0002792
Synonyms: down regulation of peptide secretion; down-regulation of peptide secretion; downregulation of peptide secretion
Parent terms: is a regulation of peptide secretion; is a negative regulation of secretion
Regulates: negatively regulates peptide secretion
Child terms with annotated genes: negative regulation of peptide hormone secretion (15)
Aspect: biological process
Evidence codes: IEA electronic annotation

Genes annotated directly (2):
- CD74 (CD74 molecule): involved in, IEA
- NPY2R (neuropeptide Y receptor Y2): involved in, IEA

Further genes annotated to more specific terms (15):
- FFAR4 (free fatty acid receptor 4)
- KLF7 (KLF transcription factor 7)
- SRRM3 (serine/arginine repetitive matrix 3)
- CCN3 (cellular communication network factor 3)
- GNAO1 (G protein subunit alpha o1)
- FAM3D (FAM3 metabolism regulating signaling molecule D)
- CRHBP (corticotropin releasing hormone binding protein)
- IRS1 (insulin receptor substrate 1)
- KCNB1 (potassium voltage-gated channel subfamily B member 1)
- GNAZ (G protein subunit alpha z)
- REST (RE1 silencing transcription factor)
- CHGA (chromogranin A)
- LEP (leptin)
- ADRA2A (adrenoceptor alpha 2A)
- SIRT4 (sirtuin 4)
